Compound: harmaline
Species: Homo sapiens
Database: DSigDB
Evidence: text mining of abstracts

Genes named with it (3):
- CYP2C8 (cytochrome P450 family 2 subfamily C member 8): PMID 23509697, 23393220, 21433154, 20942780, 20942780, 20206139
- MAOA (monoamine oxidase A): PMID 20219660, 20942780, 20036304, 24115740, 19879939
- MAOB (monoamine oxidase B): PMID 23393220, 20219660, 20942780, 24373881, 20206139, 20036304
